Organism: Homo sapiens
Source: Enrichr library ARCHS4 TFs Coexp
Set type: genes whose expression correlates most with the named gene across public RNA-seq samples
Resource: http://amp.pharm.mssm.edu/archs4

Genes (299):
ABCA4, ABCG4, ABI2, AC009948.7, AC016700.4, AC068657.2, AC109486.1, AC136612.1, ADRA2A, AF186192.5, AGAP1, AIPL1, AKAP3, ALMS1, AMPH, ANKRD33, ANO2, APBA1, ARL9, ARR3, ATXN3, B3GALNT1, BRINP3, C1QL2, C5orf47,
CA10, CABP4, CABP5, CACNA1E, CACNA1F, CADM1, CAMSAP3, CCDC117, CDC14B, CDHR1, CDNF, CELF4, CELSR3, CGGBP1, CHL1, CHRM3, CHRNB4, CICP3, CLN5, CLNK, CLUL1, CNGA1, CNGB1, CPAMD8, CPLX3,
CPLX4, CRX, CTB-20D2.1, CTD-2537I9.19, CTD-2651B20.5, DASS-23B5.1, DAZL, DCDC2C, DDX18P1, DDX43, DGKE, DHODH, DIP2A, DKKL1, DMAC1P1, DRD4, DSCAML1, DTX3, DUSP16, EBF3, EEF1DP4, EFNA5, EML1, EPB41L2, ESRRB,
FAAP20, FAM106A, FAM120C, FAM162B, FAM197Y3, FAM197Y9, FAN1, FBLL1, FLRT1, FMO9P, FNDC9, GABRR1, GEMIN2, GLB1L2, GNAL, GNAT1, GNB1, GNB3, GNGT1, GPR179, GPR4, GPRASP3P1, GRK1, GSDMA, GTF2IP5,
GTF2IRD1P1, GTSF1L, GUCA1A, GUCA1B, GUCA1C, GUCY2D, H1-9P, HCN1, HCN4, HDGFP1, HERC2P5, HERC2P8, HJURP, HM190170.1, HMGN1P38, HSF5, HSP90AA6P, IGHVII-44-2, IL17RD, IMPG1, IMPG2, ING5, KCNB1, KCNV2, KIF20A,
KIF3A, KLHL10, KMT5B, KRR1P1, LASP1NB, LINC02881, LRATD1, LRIT2, LSM11, MACO1, MAK, MARCKSL1, MATR3, MCF2, MGAT4C, MPP4, MSANTD3-TMEFF1, MTCO1P1, MTCYBP32, MTND5P19, MYRIP, NANOGNBP3, NDUFB4P11, NKAP, NMUR2,
NOP56P3, NPIPB6, NPIPB7, NR2E3, NRADDP, NRL, NTM, NUDT11, NUS1P1, NYAP2, OPRM1, OR1AB1P, OR3A2, OSBPL2, OVOS2P, PBX4, PCARE, PCBP3, PCBP4, PDC, PDE6A, PDE6B, PDE6G, PDE6H, PEX1,
PFAS, PIWIL1, PLCD4, PLCH2, PPP1R9A, PRCD, PRPH2, PSMA8, PTPRO, RAB3C, RANBP3L, RAX2, RBFOX1, RBM46, RBP3, RBPJ, RBPJP6, RCVRN, RDH12, RDH8, REEP6, RFX7, RGS17, RGS8, RGS9BP,
RHO, RIMS2, RLBP1, RNASE11, RNF212, ROM1, RP1, RP1-128M12.3, RP11-1109M24.13, RP11-122L4.2, RP11-126O22.1, RP11-128B16.5, RP11-12A20.6, RP11-241F15.10, RP11-290L7.3, RP11-331G2.6, RP11-34E5.4, RP11-365F18.3, RP11-432M8.5, RP11-475I24.9, RP11-603B24.2, RP11-613H2.2, RP11-707M1.1, RP11-726G1.1, RP11-74D7.1,
RP11-798K23.3, RP11-98J23.1, RP1L1, RP3-514P16.1, RP5-828K20.1, RPL12P20, RPS14P8, RPS3P1, RS1, RSL24D1P1, RTBDN, RTN4RL1, SACK1D, SAG, SAMD7, SBK3, SCAMP5, SCN3B, SEPTIN7P3, SFRP2, SGIP1, SH3BP5, SIX6, SLC15A5, SLC1A7,
SLC24A1, SLC25A24P2, SLC35E2B, SLC7A4, SLC9A4, SMIM13, SNAPC3, SOX14, SPATA31D5P, SPOCK1, SPTBN5, SSTR2, SSUH2, STAC, STK35, STOX2, SYT2, TAFA3, TCEANC2, TERF2, TIMM21, TLR5, TMEM170B, TMEM237, TSHZ3,
TTC7B, TTLL2, TUBAP1, TUBB4AP1, TULP1, U2AF1L4, UGT1A1, ULBP3, UNC119, USH2A, UTS2R, VDAC1P13, VN1R87P, WEE1, XRN1, ZBTB25, ZBTB46, ZCWPW2, ZFHX4, ZNF385A, ZNF425, ZNF550, ZNF736P9Y, ZNF99

Set: VSX2 human tf ARCHS4 coexpression
